Disease: Coffin-Siris syndrome 7
Species: Xenopus laevis
Database: Alliance of Genome Resources disease annotations
Description: A Coffin-Siris syndrome characterized by global developmental delay with mild to moderate intellectual disability, speech impairment, behavioral abnormalities, poor overall growth, coarse facial features, and hypoplastic fifth toenails that has material basis in heterozygous mutation in the DPF2 gene on chromosome 11q13.1.
Identifier: DOID:0112369
Synonyms: CSS7
Parent terms: is a Coffin-Siris syndrome
Evidence codes: IEA electronic annotation

Associated genes (2):
- dpf2.L (double PHD fingers 2 L homeolog): implicated via orthology, IEA based on DPF2 (Hsa)
- dpf2.S (double PHD fingers 2 S homeolog): implicated via orthology, IEA based on DPF2 (Hsa)
